# trans-synaptic signaling, modulating synaptic transmission

Organism: Homo sapiens
Source: SynGO expert annotations, shown on human orthologs

Genes annotated directly (7):
- CBLN1 (cerebellin 1 precursor): (Intact tissue, Genetic transformation, Antibody, Confocal, Electrophysiology, Western blot) PMID 36205393
- CBLN2 (cerebellin 2 precursor): (Intact tissue, Genetic transformation, Antibody, Confocal, Electrophysiology, Western blot) PMID 36205393; (Intact tissue, Genetic transformation, RNAi / shRNA, Over-expression, Whole-cell patch clamp) PMID 29784783
- CBLN4 (cerebellin 4 precursor): (Cell-free system, Intact tissue, Genetic transformation, Over-expression, Electrophysiology, Confocal) PMID 35544694
- IGSF21 (immunoglobin superfamily member 21): (Intact tissue, Genetic transformation, Whole-cell patch clamp) PMID 28864826
- NEO1 (neogenin 1): (Cell-free system, Intact tissue, Genetic transformation, Over-expression, Electrophysiology, Confocal) PMID 35544694
- NRXN1 (neurexin 1): (Intact tissue, Genetic transformation, Antibody, Confocal, Electrophysiology, Western blot) PMID 36205393
- NRXN3 (neurexin 3): (Intact tissue, Genetic transformation, Antibody, Confocal, Electrophysiology, Western blot) PMID 36205393

Identifier: GO:0099550
Parent terms: under trans-synaptic signaling
